Organism: Xenopus laevis
Source: Alliance of Genome Resources disease annotations
Evidence codes: IEA electronic annotation

Associated genes (2):
- slc2a2.L (solute carrier family 2 member 2 L homeolog): implicated via orthology, IEA based on SLC2A2 (Hsa)
- slc2a2.S (solute carrier family 2 member 2 S homeolog): implicated via orthology, IEA based on SLC2A2 (Hsa)

Disease: Fanconi-Bickel syndrome
A glucose metabolism disease characterized by hepatorenal glycogen accumulation, proximal renal tubular dysfunction, and impaired utilization of glucose and galactose that has material basis in homozygous or compound heterozygous mutations in the SLC2A2 gene on chromosome 3q26.2.
Identifier: DOID:0070562
Synonyms: FBS; glycogenosis, Fanconi type
Parent terms: is a autosomal recessive disease; is a glucose metabolism disease
